Organism: Homo sapiens
Source: Harmonizome dataset HMDB Metabolites of Enzymes
Set type: metabolite
Association: protein-metabolite associations by manual literature curation
Measurement: association by literature curation

Genes (39):
PIGC, GBA2, PIGZ, PIGL, GPAA1, PIGY, PIGB, PIGM, PLEKHA8P1, PIGA, PIGH, PIGK, PIGO, B3GALT5, PIGP, GLTPD2, CD1E, CD1A, PIGT, PIGQ, NPC2, PIGN, PLEKHA8, PIGU, CPTP,
PIGX, B3GNT5, CD1B, CD1C, LBP, GM2A, PIGF, PIGV, GBGT1, PIGW, GLTP, CD1D, PIGS, PIGG

Gene list: Ganglioside GT1c (d18:0/12:0)
Link: http://www.hmdb.ca/metabolites/HMDB11992
